Gene group: Glycerol-3-phosphate dehydrogenases (quinone) (GPDH)
Species: Drosophila melanogaster
Database: FlyBase gene groups
Identifier: FBgg0000945
Parent terms: subgroup of Ch-oh group oxidoreductases (OXRCHOH)

Members (3):
- Gpo3 (Glycerophosphate oxidase 3)
- Gpo1 (Glycerophosphate oxidase 1)
- Gpo2 (Glycerophosphate oxidase 2)
